vitreous chamber of the eye
Homo sapiens, Harmonizome dataset TISSUES Text-mining Tissue Protein Expression Evidence Scores

The space in the eyeball enclosing the vitreous humor, bounded anteriorly by the lens and ciliary body and posteriorly by the posterior wall of the eyeball. (BRENDA Tissue and Enzyme Source Ontology, BTO_0002087)

Set type: tissue
Association: protein-tissue associations from automated text-mining of biomedical literature
Measurement: association by text-mining

Genes (218):
OPTC, TTR, TGFB2, VEGFA, SLC12A8, KCNJ10, ALB, CRYGS, TF, IL6, CCL2, RBP3, SAG, FGF2, TGFB1, DPYSL5, CNTN2, NDP, PLAT, COL2A1, IGF1, ADCYAP1, HVCN1, NARF, AQP4,
CNTF, FCN1, CRYBB2, SOD3, INS, ICAM1, CXCL8, FN1, CRYAA, PPT1, SLC38A1, MIR211, PAX6, PI15, FCN3, CTSA, GPD1L, SARM1, ITIH2, COL18A1, SOD2, FGF1, FCN2, PLG, IGFBP2,
FZD4, BDNF, RPE65, KCNJ4, RCVRN, NDE1, GPANK1, TGIF1, SMPD1, CAPN5, DSE, EPYC, MIR184, ACE, CP, IGFBP3, AGK, CAT, COL9A3, CNDP2, EDN1, MIP, PLAU, HMGB1, MERTK,
EPO, EPOR, ADM, MYOC, IL10, MMP2, PIKFYVE, CD4, PTPRK, NID1, PRPH2, KLK1, CSF2, CCN2, CRYBB1, FABP3, CD79A, ATP6AP2, POU4F1, PLCH2, C4A, NEUROD4, RAB3D, GLUL, BCAN,
HTRA3, CNDP1, TNF, STRA6, TSPO, OCLN, SLC38A4, TGM5, RS1, KDR, TJP1, HAS3, NGF, DPT, GJA3, CALB2, CCL3, TECR, CMA1, IL1B, NLRP1, RARS1, FGFR1, BFSP2, FGFBP1,
TGFBR2, COL11A1, TNFRSF19, WDR11, KCNJ16, GJA8, TPR, FLT1, ANGPTL6, AADAT, VIT, SERPINF2, MGAM, DTNA, CYCS, HGD, RBBP9, MIR214, AFM, ACAN, GSAP, HAS2, RHCE, TNC, CXCL10,
CD68, STK38, BTG3, NTN1, NOG, HLA-DMA, TIMP2, KLRC3, TIMP1, TGFB3, MIRLET7B, IL6R, HPX, CNBP, RHOD, GYPC, CNTN6, POMGNT1, DCN, KCNJ13, POU3F4, ZC3H12D, CNMD, APOH, MASP2,
KIN, THBS1, KLKB1, MASP1, OSGEP, XRCC6, SORL1, VCAN, HYAL2, FASLG, LAMA3, ETFA, SST, RHD, BMPR1B, CDK11A, COL1A1, PDGFB, CX3CR1, ITGAM, CD44, RLBP1, SMAD2, MCRIP2, ACTB,
AHR, ACTG1, GC, PDGFRB, PSMC6, CD163, AIF1, DES, GFAP, NKX2-1, SMAD4, REN, CLDN5, CAMK2A, MGST1, B4GALNT1, SEMA3A, POLL
